Transcription factor: FEZF1 (FEZ family zinc finger 1)
Species: Homo sapiens
Database: ChEA3 tissue library, ovary
Content: genes co-expressed with the factor in samples of this tissue

Co-expressed genes (300):
RP11-60C6.8, RP11-81A1.3, RP11-576N17.3, GAPDHP53, RP11-615J4.4, DNM1P28, RP11-690I21.1, AC005077.7, RP11-748L13.2, RP4-666O22.3, XYLB, PRR30, SDC4P, MAGEA13P, RCC2P3, RP11-400G3.5, ENO3, MAP1LC3P, AC125238.2, PAF1, POMC, SCB-64M4.1, EPB41L3, RP11-112J1.3, AC083862.6,
GS1-542M4.3, CYP4A22, RP11-215G15.4, RP11-88L20.1, SLC7A5P2, TSHZ1, MDC1, SELENOT, EVPLL, AC114812.9, RP11-259P15.3, TCP10L, SPEM2, OLIG2, MRGPRD, LL0XNC01-73E8.1, BNIP3P28, COX11P1, RP11-322A17.1, CNN2P6, CTB-179I1.2, EEF1GP5, STRN4, ZNF736P9Y, SETD5,
ZFYVE28, GPSM3, CHIC1, CDC37P1, RP3-347M6.3, DNAH1, RP11-5N11.1, CNN2P12, RP11-925D8.3, AC007551.2, PLGLA, C9, AFF3, ANKRD53, GJA1P1, RP5-979D14.1, RBM22P4, TUBB3P1, CTD-2384B9.1, RP11-685B14.3, FBXW4P1, RP11-481A20.8, EIF2B2, RSRP1, IK,
CARHSP1, SCX, KRTAP5-8, EXPH5, RP11-375N15.1, CCDC134, CYP21A1P, C6, DGKB, RPS7P6, CICP24, RPL21P75, YWHAQP7, WFDC10A, FAM76B, ANXA8L1, IDH3A, LBP, EIF2A, SMUG1P1, CYP2F1, ATP5MC1P5, STPG1, DUX4L46, RPL37AP1,
ACSM2A, HSP90AA5P, OR52P1, IGKV1OR2-1, KLHL12, CTB-88F18.2, MTCO1P24, RP11-492M23.2, RP11-163G10.4, AC005838.2, CTD-2200P10.1, ABL2, RP11-40A7.2, RP11-29H23.5, ACP4, RP11-616L12.4, RP11-293B7.1, BX842568.1, CYP2W1, PEX12, AC002398.9, NDUFA10, KRT17P8, CLASRP, GOSR1,
LTB4R2, RFX4, CCDC9, ZNF587B, ZNF12, ACADS, RP1-154J13.3, CHST13, AGXT2, RP11-20L24.1, OR52H1, RP11-807H22.6, NUP62CL, IFI27L1, PGM5, SLC25A42, CBS, PLPP3, ZSWIM6, SUZ12P1, C5, TBXA2R, SHE, EXOSC2, GS1-388B5.1,
ZNF653, GCK, CDH6, AC007386.3, CLEC16A, RP11-182I10.1, SLC6A18, TGM1, SETP20, SLC29A4, RPS14P8, APOA5, TUBBP5, PHB1P12, BMP5, KRT8P45, HOXB1, REL, GUCA2B, TUBB2BP1, CT47B1, KISS1R, NLRP9P1, C10orf71, PCDHGB1,
MSTO1, HAMP, CTB-47B8.5, AL049758.2, RP5-1115A15.2, NR1I3, EPPIN, PZP, RPL21P6, ATP1A4, RSRC1, UGT1A1, GLUD2, RORC, C1orf167, ENTPD5, SERPINA11, MIA2, SYT8, DBH, GIT2, RFX2, SIGLEC8, GCC2, ZNF112,
GPT2, RP11-119F19.4, PPP1R12A, SH3GL1, KHK, SEC14L4, GSTA2, RPS12P20, TOLLIP, VPS37C, GTSE1, IGLV1-50, GCNT1P3, FNDC5, RPL5P2, TTC34, EIF1AY, TMEM204, FCAR, ROBO4, SCAMP3, CFAP74, HJV, LDHD, NR0B2,
GS1-21A4.2, ZNF740, MT1G, RP11-312J18.3, FO538757.1, COX5BP3, RP4-583P15.14, CPLANE2, RELL2, HRG, CYP26A1, ARHGAP27, GPT, RELL1, HSPB7, PPP1R1C, GCGR, CGNL1, FAM185A, RPS10P28, GOT2P3, ALG1L9P, RPL7AP3, MTND4P20, PPP2R2D,
CLPTM1, INPP1, NSD2, ROPN1L, SREK1IP1, TRBV6-4, SDHB, ELOBP4, UNC5A, PEX11G, TUBB4BP2, AC111155.1, PON3, IGFALS, PTPN12, ZNF385B, GCHFR, OR52I1, TBX3, AC002310.11, SEC14L2, RP11-346J10.2, ASPDH, DHODH, RP11-696L21.2,
SLC16A13, BANP, PRODH2, GTF2E2, SMAD4, YAF2, DCAKD, FYCO1, PRR7, APOA4, NPHP3-ACAD11, HAO1, KCNK10, RP11-372E1.1, CMBL, REEP6, CSNK2B, SARDH, SLC13A4, CATSPERH, LINC02881, PID1, GDF5-AS1, RP1-153P14.3, SERPINA1
